# CIB2

Organism: Homo sapiens
Source: miEAA, miRTarBase mature

microRNAs (7):
- hsa-miR-192-5p
- hsa-miR-215-5p
- hsa-miR-4732-3p
- hsa-miR-572
- hsa-miR-6790-3p
- hsa-miR-6821-3p
- hsa-miR-718
